Relations of Homo sapiens CPXCR1 in MSigDB transcription factor motif sets, through Pathway Commons

CPXCR1 has its expression controlled by RFX1.